hsa-miR-4774-3p
Homo sapiens, Harmonizome dataset TargetScan Predicted Conserved microRNA Targets

Link: http://www.targetscan.org/cgi-bin/targetscan/vert_70/targetscan.cgi?mirg=hsa-miR-4774-3p
Set type: microRNA
Association: target gene-microRNA associations predicted using conserved miRNA seed sequences
Measurement: association by computational motif search

Genes (217):
DNAJB4, IGIP, SEMA3A, GAS2, CCP110, SAMHD1, AJUBA, GNAQ, KIF21A, ABRAXAS2, SORL1, TENM3, GATA2, CCR6, HRH1, SEPTIN7, USP31, SNIP1, HAPSTR1, SLC2A2, LYZ, SOWAHA, BEAN1, F8, RPS6KB1,
C6orf132, BAZ1B, STK17A, SLC6A8, PRDM13, FECH, NFASC, ZIC3, E2F3, SCRN3, SMAP2, MARK3, KLHL5, PDE4DIP, CHML, ALDH1B1, ENTPD1, LSM14A, CDC7, RMND5A, ABCA5, LCORL, RUNX3, LSM11, STAMBP,
UCP3, SMAD2, NRP1, ST8SIA4, UBE2W, RANBP2, CBX7, SLC25A40, TOX3, SLC4A4, ATP5MC3, L1CAM, ZNF606, ARHGEF37, TSC22D2, PDE10A, MN1, LRTM2, CMIP, SRPK2, PPP1R3D, ZMAT4, TMEM229B, SRP68, NFAT5,
AHCYL2, SYT4, CCR5, BPTF, FARP1, FMR1, DNM3, SASS6, ANKRD10, EIF4A1, YWHAZ, SP2, CHODL, SORT1, GRID1, SMARCA2, LRRFIP1, DPH6, MTMR9, GATAD2B, CEP68, RNF180, TENM2, DPYSL5, IREB2,
CNOT6L, KLF12, ACSL6, AFAP1, HOXC13, SALL3, RSBN1, ZNF608, HAUS2, SCN2B, SCAF11, FOXP2, DENND5B, HTRA1, ZNF618, KCNJ13, CLIC2, WWC3, RALGAPB, PMEPA1, SHISA9, UBTD2, NOX4, CRY2, MAF,
NLK, THBD, NEUROD2, PEX13, EPHB2, ADAMTS5, ADGRL2, MBNL1, SSTR2, CDAN1, NLN, AMOTL2, MEGF11, TAF9B, LGALS8, TMOD1, KMT2D, ZDHHC16, PLCG1, NFAM1, EPC2, MBLAC2, MTDH, SLC37A2, FOXK2,
PTPRJ, LHX1, ILF3, ZFP62, RORA, HM13, PTPN11, ZC3H12C, SLC24A4, RAB39B, PPP2R5C, SMAD4, KCNH8, KDM7A, TRPC5, RTL9, PDAP1, GATAD1, ZFTA, SLC7A1, PHF20, PRTG, MARK2, ADRA2B, DGCR8,
RFLNB, CLCN6, SMPD3, PCGF5, BCL2L15, CNTD1, DCC, SPAST, XRRA1, FMN1, NXPH3, MDFIC, TACC1, BCAT1, BMPR2, MTMR6, ADAM12, CCDC50, TLCD2, DNAL1, PURA, KCNN3, RAPGEF5, PLEKHM3, ZMYM2,
AFF1, NECAB1, ZDHHC21, LIN28A, ERBB4, CREBRF, IGF2BP2, SPRY3, ADAT2, DDX6, PPARGC1B, TRAF3, SLC30A8, CCDC6, EPB41L5, SLC6A6, RC3H1
